Organism: Mus musculus
Source: miEAA, miRTarBase mature

microRNAs (2):
mmu-miR-15a-5p, mmu-miR-451a

microRNA set: Lphn2
